# sphingolipid binding (GO:0046625)

Organism: Homo sapiens
Source: miEAA, GO Annotations indirect mature

microRNAs (149):
- hsa-miR-6133
- hsa-miR-548au-5p
- hsa-miR-548d-5p
- hsa-miR-1183
- hsa-miR-5008-5p
- hsa-miR-521
- hsa-miR-548am-5p
- hsa-miR-6768-5p
- hsa-miR-4525
- hsa-miR-6813-5p
- hsa-miR-7111-5p
- hsa-miR-181b-3p
- hsa-miR-7106-5p
- hsa-miR-141-3p
- hsa-miR-4530
- hsa-miR-5706
- hsa-miR-6754-5p
- hsa-miR-6750-5p
- hsa-miR-5089-5p
- hsa-miR-4722-5p
- hsa-miR-193b-5p
- hsa-miR-6130
- hsa-miR-502-5p
- hsa-miR-892b
- hsa-miR-193b-3p
- hsa-miR-4496
- hsa-miR-548x-3p
- hsa-miR-548y
- hsa-miR-6875-3p
- hsa-miR-548ad-5p
- hsa-miR-4745-5p
- hsa-miR-2355-5p
- hsa-miR-6797-5p
- hsa-miR-559
- hsa-miR-6085
- hsa-miR-1296-3p
- hsa-miR-34a-5p
- hsa-miR-6165
- hsa-miR-4433b-3p
- hsa-miR-6734-3p
- hsa-miR-6876-3p
- hsa-miR-548ak
- hsa-miR-149-3p
- hsa-miR-6793-3p
- hsa-miR-106b-3p
- hsa-miR-548j-3p
- hsa-miR-4723-5p
- hsa-miR-4323
- hsa-miR-548ay-5p
- hsa-miR-548bb-5p
- hsa-miR-1275
- hsa-miR-6754-3p
- hsa-miR-7845-5p
- hsa-miR-3120-3p
- hsa-miR-4738-3p
- hsa-miR-3690
- hsa-miR-6875-5p
- hsa-miR-539-5p
- hsa-miR-548h-5p
- hsa-miR-6851-3p
- hsa-miR-6834-5p
- hsa-miR-4750-3p
- hsa-miR-4768-3p
- hsa-miR-4251
- hsa-miR-371a-5p
- hsa-miR-181b-2-3p
- hsa-miR-30a-5p
- hsa-miR-548ab
- hsa-miR-412-3p
- hsa-miR-548am-3p
- hsa-miR-4279
- hsa-miR-548ar-5p
- hsa-miR-4695-5p
- hsa-miR-3679-3p
- hsa-miR-4510
- hsa-miR-548o-5p
- hsa-miR-2276-5p
- hsa-miR-432-3p
- hsa-miR-518c-5p
- hsa-miR-6759-3p
- hsa-miR-4256
- hsa-miR-6081
- hsa-miR-548j-5p
- hsa-miR-6802-3p
- hsa-miR-548as-5p
- hsa-miR-361-3p
- hsa-miR-626
- hsa-miR-1976
- hsa-miR-548aj-3p
- hsa-miR-10a-5p
- hsa-miR-548c-5p
- hsa-miR-6886-3p
- hsa-miR-548ap-5p
- hsa-miR-6127
- hsa-miR-4270
- hsa-miR-4659b-3p
- hsa-miR-6129
- hsa-miR-548w
- hsa-miR-4254
- hsa-miR-4756-5p
- hsa-miR-6785-5p
- hsa-miR-3126-5p
- hsa-miR-4519
- hsa-miR-200a-3p
- hsa-miR-625-5p
- hsa-miR-619-5p
- hsa-miR-4728-5p
- hsa-miR-4659a-3p
- hsa-miR-6506-5p
- hsa-miR-5088-3p
- hsa-miR-5698
- hsa-miR-378j
- hsa-miR-4420
- hsa-miR-548a-5p
- hsa-miR-6859-3p
- hsa-miR-6883-5p
- hsa-miR-548aq-3p
- hsa-miR-548aq-5p
- hsa-miR-4739
- hsa-miR-6742-5p
- hsa-miR-921
- hsa-miR-6856-3p
- hsa-miR-4441
- hsa-miR-4782-5p
- hsa-miR-766-5p
- hsa-miR-548ae-3p
- hsa-miR-1321
- hsa-miR-8065
- hsa-miR-6855-5p
- hsa-miR-34b-3p
- hsa-miR-4665-5p
- hsa-miR-6822-5p
- hsa-miR-548i
- hsa-miR-3170
- hsa-miR-4433a-3p
- hsa-miR-4481
- hsa-miR-548b-5p
- hsa-miR-6870-5p
- hsa-miR-6760-3p
- hsa-miR-5010-5p
- hsa-miR-25-3p
- hsa-miR-548ah-3p
- hsa-miR-765
- hsa-miR-548ae-5p
- hsa-miR-3667-3p
- hsa-miR-6846-3p
- hsa-miR-3120-5p
- hsa-miR-1249-5p
- hsa-miR-6839-5p
